Organism: Homo sapiens
Source: Enrichr library COMPARTMENTS Curated 2025
Set type: proteins located in a subcellular compartment
Resource: https://compartments.jensenlab.org/Search

Genes (64):
ABCG2 ACE2 ANKS4B AQP8 ATP6V0A4 B4GALT1 CA4 CD36 CDHR2 CDHR5 CLIC1 CUBN CYBRD1 ENPEP ESPN EZR GNA12 GNA13 ITLN1 ITPR3 LIMA1 LRP2 MINDY4 MMP12 MYL6
MYO1A MYO1B MYO1D MYO7B NHERF4 PDZK1 PEX19 PLB1 PLS1 PMEL RALGDS SCART1 SHANK2 SLC11A2 SLC17A3 SLC17A4 SLC20A2 SLC22A12 SLC22A5 SLC26A4 SLC26A6 SLC28A1 SLC28A2 SLC28A3 SLC2A2
SLC34A1 SLC34A2 SLC34A3 SLC3A1 SLC5A1 SLC6A19 SLC75A1 SLC7A9 SLC9A3 SOAT2 TMPRSS15 USH1C VCL VIL1

Gene set: BRUSH BORDER
